Limosa limosa: curated Gene Ontology annotations
Source: UniProt-GOA
Evidence codes: ISS sequence or structural similarity

response to lipopolysaccharide (biological process, GO:0032496)
- G3KFK4 (Metallothionein): involved in, ISS

zinc ion binding (molecular function, GO:0008270)
- G3KFK4: enables, ISS
